regulation of eye photoreceptor cell development (GO:0042478)
Drosophila melanogaster, FlyEnrichr library GO Biological Process GeneRIF

Set type: genes linked to the term through PubMed papers that mention both

Genes (18):
- Actbeta (Activin-beta)
- ato (atonal)
- dpn (deadpan)
- dpp (decapentaplegic)
- E(spl)m8-HLH (Enhancer of split m8, helix-loop-helix)
- Egfr (Epidermal growth factor receptor)
- fra (frazzled)
- Mcm10 (Minichromosome maintenance 10)
- Mp (Multiplexin)
- N (Notch)
- net (net)
- par-1 (par-1)
- sev (sevenless)
- Su(var)205 (Suppressor of variegation 205)
- tau (tau)
- ttk (tramtrack)
- upd1 (unpaired 1)
- Usp5 (Ubiquitin specific protease 5)
